Organism: Homo sapiens
Source: Enrichr library Azimuth Cell Types 2021
Set type: marker genes of a cell type
Resource: https://azimuth.hubmapconsortium.org/

Genes (14):
FCER1G GATA3 HPGDS IL1R1 IL2RA KIT KLRB1 LINC01229 SOX4 TNFRSF18 TNFRSF4 TRDC TTLL10 TYROBP

Gene list: Innate Lymphoid Cell CL0001065
